# NEK2

Organism: Homo sapiens
Source: Harmonizome dataset PhosphoSitePlus Substrates of Kinases
Set type: kinase
Association: substrate-kinase associations from low-throughput or high-throughput phosphoproteomics data
Measurement: association by data aggregation

NIMA-related kinase 2. This gene encodes a serine/threonine-protein kinase that is involved in mitotic regulation. This protein is localized to the centrosome, and undetectable during G1 phase, but accumulates progressively throughout the S phase, reaching maximal levels in late G2 phase. Alternatively spliced transcript variants encoding different isoforms with distinct C-termini have been noted for this gene. [provided by RefSeq, Feb 2011] (NCBI Entrez Gene Database, 4751)

Genes (9):
CEP250, CNTROB, FANCA, NDC80, NEK2, NPM1, PPP1CC, SGO1, TRIOBP

Link: http://www.ncbi.nlm.nih.gov/gene/4751
